# hsa-miR-325

Organism: Homo sapiens
Source: ENCORI (starBase), predicted sites supported by Argonaute CLIP-seq

Targets (505):
ABHD13, ABHD17C, ABHD6, ABT1, AC012213.5, AC069544.1, AC244197.3, ACADSB, ACBD5, ACTR1B, ACTR2, ACTR3, ACVR2B, ACYP2, ADAMTS1, ADAR, ADGRL4, AFF3, AGPAT5, AGPS, AHCYL1, AJUBA, AK2, AKAP11, AL353671.1,
ALDH1B1, ALDH5A1, AMOTL1, ANLN, ANO6, ANXA5, ANXA7, ARHGEF12, ARK2N, ARL1, ARL5B, ARPC2, ARRDC3, ARSJ, ASPH, ASXL2, ATAD1, ATF6, ATG16L1, ATP11C, ATP1B1, ATP6V1G1, ATRX, ATXN1L, AVL9,
B3GNT2, B4GALT6, BAG2, BCAT1, BCL10, BLOC1S6, BNC2, BNIP3, BNIP3L, BTF3L4, C12orf76, C6orf89, CA8, CALD1, CAMK2D, CAP1, CAPZA1, CASP3, CASQ2, CBL, CBX3, CBX4, CBX5, CCL2, CCNC,
CCND1, CCT6A, CD44, CD69, CDC23, CDC42, CDC42SE1, CDH2, CDK19, CELF1, CEP350, CERK, CFAP97, CHD6, CHTF8, CHURC1, CIRBP, CLDN1, CMTM6, CNOT6L, CNRIP1, CNTNAP2, COL6A1, COX11, COX7C,
CPD, CPEB2, CPSF6, CREBBP, CRK, CS, CSNK1A1, CSNK1D, CSNK1G3, CTDSP2, CTNNA1, CTTNBP2NL, CUL4B, CXADR, CYBRD1, DCP1A, DCP2, DDI2, DDX21, DDX5, DDX6, DERPC, DICER1, DLAT, DLG2,
DNA2, DNAJB9, DNM3, DORIP1, DUSP6, DUT, DYNLL1, DYNLT3, EDA, EDNRA, EEA1, EEF2, EFNB1, EID1, EPB41L4B, EPHA3, EPM2AIP1, ERLIN2, ESR1, ETNK1, EXOC5, EXTL2, FAM168B, FAM199X, FAM219A,
FAM3C, FAR1, FBN1, FCHO2, FKRP, FKTN, FNDC3B, FNIP1, FOXN2, FRS2, FSTL1, FYTTD1, GABARAPL1, GAS7, GCLM, GDAP1, GJC1, GLCCI1, GLIPR1, GNAQ, GNB4, GNL3L, GORASP2, GRB7, GRIA4,
GSPT1, GTF2A1, GTF2B, GXYLT1, HELZ, HHIP, HIGD1A, HILPDA, HLF, HMGA1, HMGB2, HNRNPA0, HNRNPA1, HNRNPH3, HNRNPU, HP1BP3, HSP90AA1, HSPA12A, HTATSF1, ID1, IDS, IGF1R, IPCEF1, IREB2, ITGA2,
IVNS1ABP, IWS1, JAK1, KBTBD2, KCNK5, KCTD12, KDELR2, KIAA0232, KIDINS220, KIF21A, KLF12, KLF3, KLF9, KLHL28, KMT2A, KNL1, KRAS, KTI12, LAMA4, LANCL1, LARP1, LCOR, LDB3, LEPROTL1, LIN7C,
LIPG, LMO7, LPGAT1, LRRC58, LSM12, LTV1, LUC7L2, LYPD3, LYPD6, LZIC, MAMDC2, MAN1A1, MAN1C1, MAN2A1, MAP1B, MAP2, MAP3K2, MAP4K4, MARCKS, MARK3, MARS2, MASTL, MBD1, MCU, MEF2A,
MEGF9, METAP2, MEX3A, MEX3C, MICAL3, MID1, MIMS1, MINDY3, MIS18BP1, MMP16, MOAP1, MRPL44, MRPS31, MRTFB, MSMO1, MTAP, MTMR12, MYLIP, MYLK, N4BP1, NAA50, NACC2, NDFIP2, NEDD4, NES,
NETO2, NFAT5, NIN, NKX3-1, NLK, NMNAT2, NPC1, NRP1, NSL1, NUDT16, NUDT21, NUFIP2, NUP188, NUP58, OSBP, OXNAD1, OXR1, PABPC4L, PAM, PANK3, PAQR8, PDE5A, PEAK1, PHLPP2, PHTF2,
PIK3C2A, PIK3R3, PITPNB, PLSCR4, PLXNA1, PNP, POGLUT1, PPCDC, PPFIBP1, PPIL4, PPM1B, PPP1R15B, PPP2R3A, PREX2, PRKAA2, PRKACB, PROSER3, PRPF40A, PSD3, PTEN, PTPRG, PTX3, PUM1, QSER1, RAB10,
RAB11A, RAB11FIP5, RAB12, RAB13, RAB27B, RAB39A, RAB3IP, RAD23B, RANBP6, RAPH1, RASAL2, RBFOX2, RBM39, RBMS1, RBMX, RC3H2, RCAN1, RCC1, RCHY1, RDH11, RFX7, RICTOR, RIGI, RIMKLB, RIMOC1,
RIT1, RNF114, RPL7L1, RPRD1A, RPRD1B, RRP1B, RSKR, RUSC1, S100PBP, SCAF11, SEC23A, SELENOT, SERBP1, SERP1, SGPP1, SH3PXD2A, SHANK2, SHB, SHFL, SIM2, SIN3A, SINHCAF, SIPA1L2, SIX5, SKI,
SKP1, SLC10A7, SLC25A13, SLC25A24, SLC25A32, SLC25A36, SLC35A2, SLC37A3, SLC38A1, SLC39A10, SLC39A6, SLC39A9, SLC40A1, SLC4A10, SLC6A11, SLC6A15, SLC7A1, SLC7A2, SLF2, SMC1A, SMG1, SORBS2, SOX5, SPAG1, SPIRE1,
SRGAP2, SRPK1, SRSF7, SSR1, SSR3, ST3GAL1, STAT5B, STAU2, STK35, STX12, STX2, SYNJ1, SYT13, SYVN1, TARBP2, TBL1XR1, TCF7L2, TDRKH, TFPI, TGOLN2, TLE5, TLK1, TM7SF3, TMBIM6, TMCC1,
TMED5, TMEM106B, TMEM131L, TMEM245, TMEM38B, TMEM64, TMT1A, TMTC3, TNKS, TNKS2, TNPO1, TNRC6B, TOMM20, TOR1AIP2, TPM2, TPM3, TRIM23, TRIM33, TRIP11, TRPS1, TSC22D2, TSPO, TTC23, TXNDC9, TYW1B,
UBE2V2, UBE2Z, UBR5, UFL1, UHRF2, UNC13B, UQCRB, USP22, USP25, USP8, VAMP2, VAPA, VAT1, VBP1, VMA21, VOPP1, WASHC2A, WASHC4, WDTC1, WHAMM, WNK1, WSB1, WSB2, WWTR1, XIAP,
XPO4, XPR1, YEATS2, YLPM1, YOD1, YTHDF2, YWHAB, ZBTB41, ZCCHC14, ZDHHC17, ZIC5, ZKSCAN8, ZMIZ1, ZNF10, ZNF106, ZNF138, ZNF17, ZNF217, ZNF267, ZNF346, ZNF395, ZNF529, ZNF557, ZNF614, ZNF627,
ZNF714, ZNF721, ZNRF3, ZRANB2, ZSCAN9
